# RP11-384B12.2

Organism: Homo sapiens
Source: miEAA, NPInter mature

microRNAs (3):
- hsa-miR-146a-3p
- hsa-miR-146b-5p
- hsa-miR-7153-5p
